Organism: Homo sapiens
Source: Probes & Drugs

Targets (4):
- PKM (pyruvate kinase M1/2): biochemical pActivity 4.75
- TGR: biochemical pActivity 4.45
- AMPC: biochemical pActivity 6.2
- ALDH1A1 (aldehyde dehydrogenase 1 family member A1): biochemical pActivity 4.45

Compound: WAY-274027
